# diacylglycerol-dependent, calcium-independent serine/threonine kinase activity

Organism: Gallus gallus
Source: Gene Ontology annotations
Aspect: molecular function
Evidence codes: IEA electronic annotation

Catalysis of the reaction: ATP + a protein = ADP + a phosphoprotein. This reaction is activated by diacylglycerol but not by calcium.

Genes annotated directly (2):
- PRKCE (protein kinase C epsilon): enables, IEA
- PRKCI (protein kinase C iota): enables, IEA

Identifier: GO:0004699
Synonyms: calcium-independent PKC activity; novel protein kinase C activity
Parent terms: is a diacylglycerol-dependent serine/threonine kinase activity
